Organism: Homo sapiens
Source: Enrichr library BioPlex 2017
Set type: proteins that physically interact with the named protein or belong to its complex
Resource: http://bioplex.hms.harvard.edu/

Genes (18):
- SYNE4 (spectrin repeat containing nuclear envelope family member 4)
- TSPAN5 (tetraspanin 5)
- TMEM63A (transmembrane protein 63A)
- GPR21 (G protein-coupled receptor 21)
- ZNRF4 (zinc and ring finger 4)
- CHRNA9 (cholinergic receptor nicotinic alpha 9 subunit)
- FAM8A1 (family with sequence similarity 8 member A1)
- PCDHGA5 (protocadherin gamma subfamily A, 5)
- IPPK (inositol-pentakisphosphate 2-kinase)
- KCNS3 (potassium voltage-gated channel modifier subfamily S member 3)
- GGT7 (gamma-glutamyltransferase 7)
- GDPD5 (glycerophosphodiester phosphodiesterase domain containing 5)
- IL4R (interleukin 4 receptor)
- TSPAN3 (tetraspanin 3)
- IL20RB (interleukin 20 receptor subunit beta)
- TMEM52B (transmembrane protein 52B)
- APLNR (apelin receptor)
- SLC7A1 (solute carrier family 7 member 1)

Set: ZDHHC9
